Disease: Doyne honeycomb retinal dystrophy
Species: Rattus norvegicus
Database: Alliance of Genome Resources disease annotations
Description: A retinal drusen characterized by yellow-white deposits (drusen) that accumulate beneath the retinal pigment epithelium in the posterior pole of the eye in a honeycomb pattern and that has material basis in mutations in the EFEMP1 gene on chromosome 2p16.
Identifier: DOID:0060745
Synonyms: DHRD; Malattia Leventinese
Parent terms: is a autosomal dominant disease; is a optic disk drusen; is a retinal drusen
Evidence codes: IEA electronic annotation

Associated genes (1):
- Efemp1 (EGF-like fibulin extracellular matrix protein 1): marker via orthology, IEA based on EFEMP1 (Hsa) | implicated via orthology, IEA based on EFEMP1 (Hsa), Efemp1 (Mmu)
